Organism: Xenopus laevis
Source: Gene Ontology annotations
Aspect: biological process
Evidence codes: IMP mutant phenotype; IPI physical interaction

Genes annotated directly (2):
- sfpq.L (splicing factor proline and glutamine rich L homeolog): involved in, IPI with XenBase:XB-GENE-483564 (has target end location late endosome) PMID:30612743
- rab7a.L (RAB7A, member RAS oncogene family L homeolog): acts upstream of or within, IMP (has target end location late endosome) PMID:30612743 | involved in, IMP (has target end location late endosome) PMID:30612743

GO term: ribonucleoprotein complex localization
Any process in which a ribonucleoprotein complex is transported to, or maintained in, a specific location within a cell.
Identifier: GO:0071166
Synonyms: cellular ribonucleoprotein complex localization; establishment and maintenance of ribonucleoprotein complex localization; ribonucleoprotein complex localisation; RNP localization
Parent terms: is a cellular localization
